# ABalpaaaapp

Organism: Caenorhabditis elegans
Source: WormBase anatomy annotations

embryonic cell

Genes expressed here (3):
- egl-18 (Putative transcription factor egl-18): WBPaper00004833
- elt-6 (Transcription factor elt-6): WBPaper00004833
- hcp-3 (Histone H3-like centromeric protein hcp-3): uncertain, WBPaper00005281

Identifier: WBbt:0006131
Parent terms: is a apoptotic cell; is a embryonic cell
